# negative regulation of megakaryocyte differentiation

Organism: Canis lupus familiaris
Source: Gene Ontology annotations
Aspect: biological process
Evidence codes: IEA electronic annotation

Any process that stops, prevents, or reduces the frequency, rate or extent of megakaryocyte differentiation.

Genes annotated directly (1):
- PRMT1 (protein arginine methyltransferase 1): involved in, IEA

Identifier: GO:0045653
Synonyms: down regulation of megakaryocyte differentiation; down-regulation of megakaryocyte differentiation; downregulation of megakaryocyte differentiation
Parent terms: is a negative regulation of myeloid cell differentiation; is a regulation of megakaryocyte differentiation
Regulates: negatively regulates megakaryocyte differentiation
